Organism: Homo sapiens
Source: Harmonizome dataset HMDB Metabolites of Enzymes
Set type: metabolite
Association: protein-metabolite associations by manual literature curation
Measurement: association by literature curation

Genes (10):
- IGLC1 (immunoglobulin lambda constant 1)
- AMY2B (amylase alpha 2B)
- VEGFA (vascular endothelial growth factor A)
- QPCT (glutaminyl-peptide cyclotransferase)
- HCRT (hypocretin neuropeptide precursor)
- OPLAH (5-oxoprolinase, ATP-hydrolysing)
- AMY2A (amylase alpha 2A)
- GGCT (gamma-glutamylcyclotransferase)
- ANG (angiogenin)
- AMY1A (amylase alpha 1A)

Gene list: Pyroglutamic acid
Link: http://www.hmdb.ca/metabolites/HMDB00267
